Gene set: GOBP_MICROTUBULE_BUNDLE_FORMATION
Species: Homo sapiens
Database: MSigDB 2026.2.Hs, GO biological process
Description: microtubule bundle formation
Exact source: GO:0001578

Members (126):
AAAS, ARMC2, BBOF1, BBS2, CAPN6, CCDC13, CCDC146, CCDC39, CCDC40, CCDC63, CCDC66, CCSER2, CDK5RAP2, CEP131, CFAP100, CFAP157, CFAP20, CFAP206, CFAP43, CFAP44, CFAP46, CFAP47, CFAP58, CFAP65, CFAP69,
CFAP73, CFAP74, CFAP91, CFAP97D1, CHP1, CLASP1, CLIP1, CLXN, CPLANE2, DAW1, DCX, DNAAF1, DNAAF10, DNAAF11, DNAAF19, DNAAF2, DNAAF3, DNAAF4, DNAAF5, DNAAF6, DNAAF8, DNAH1, DNAH12, DNAH17, DNAH2,
DNAH3, DNAH5, DNAH7, DNAH8, DNAI1, DNAI2, DNAI3, DNAI4, DNAJB13, DNAL1, DNHD1, DRC1, DRC2, DRC4, DRC7, DRC9, FOXJ1, FSIP2, GAS2L1, GAS2L2, HOATZ, HYDIN, IFT56, JHY, KIF20A,
LRGUK, LRRC23, MAP1B, MAP1S, MAPRE1, MARK4, MEIG1, MNS1, MTCL1, NAV1, NCKAP5, NCKAP5L, NUMA1, ODAD1, ODAD2, ODAD3, ODAD4, PIERCE1, PIERCE2, PLK1, PSRC1, RP1, RP1L1, RSPH1, RSPH4A,
RSPH6A, RSPH9, SPACA9, SPAG1, SPAG16, SPAG17, SPAST, SPEF1, SPEF2, STK36, TBC1D21, TOGARAM1, TPGS1, TPPP, TPPP3, TRIM46, TTC12, TTLL1, TTLL13, TTLL3, TTLL5, TTLL6, TTLL8, ZMYND10, ZMYND12,
ZNF207
